Organism: Homo sapiens
Source: Harmonizome dataset GeneRIF Biological Term Annotations
Set type: biological term
Association: gene-biological term associations from literature-supported statements describing functions of genes
Measurement: association by literature curation

Genes (446):
ABCA1, ABCB1, ABCC11, ABCC8, ABCG8, ABL1, ACE, ADD1, ADH1C, ADIPOQ, ADORA2A, ADRB2, ADRB3, AGER, AGR2, AGTR1, AGXT, AHRR, ALB, ALDH2, ALDH7A1, ALK, AMPD1, APC, APOB,
APOE, APP, AR, ARHGAP45, ARID5B, ARMS2, ASXL1, ATP7B, B2M, BAG3, BAX, BCKDHA, BCL2, BCL2L11, BCR, BHMT, BIRC5, BMPR2, BRAF, BRCA1, BRCA2, BRIP1, BTD, C4A, C4B,
C9orf72, CALR, CAPN10, CAPNS1, CARD11, CASR, CAT, CCL2, CCL25, CCL5, CCN2, CCND1, CCR2, CCR5, CCR9, CD14, CD163, CD19, CD247, CD274, CD36, CD38, CD40, CD40LG, CD44,
CD59, CD86, CDC42, CDH1, CDKN1B, CDKN2A, CEBPE, CETP, CFH, CFTR, CHEK2, CHGA, CHRD, CHRNA4, CMKLR1, CNR2, COL7A1, COMT, CP, CPB2, CPT1A, CRLF2, CRP, CST3, CTAG1B,
CTLA4, CX3CR1, CXCL12, CXCL8, CXCR4, CYBA, CYP11B1, CYP17A1, CYP19A1, CYP1A1, CYP1A2, CYP1B1, CYP21A1P, CYP21A2, CYP2C19, CYP2C9, CYP2D6, CYP2E1, CYP3A4, CYP3A5, CYP7B1, DELEC1, DHCR7, DMD, DNMT1,
DNMT3A, DRD2, DUSP10, EDNRB, EGF, EGFR, EIF4E, ENPP1, EPHX2, EPO, EPOR, ERBB2, ERBB4, ERCC2, ERP29, ESR1, ETV6, EZH2, F2, F3, F5, F8, FADS1, FCGR2A, FCGR3A,
FCN2, FGA, FGFR1, FGFR2, FGFR3, FGFR4, FHIT, FHL1, FLT3, FMR1, FPR2, FTL, GALT, GAST, GBA1, GC, GCK, GFI1, GGT1, GJB2, GJB3, GJB6, GNB3, GP6, GPR32,
GPT, GPX1, GSK3B, GSTM1, GSTM2, GSTP1, GSTT1, HAMP, HBA1, HBEGF, HFE, HGF, HIF1A, HLA-A, HLA-B, HLA-DPB1, HLA-DQA1, HLA-DQB1, HLA-DRB1, HLA-E, HMGB1, HMOX1, HOTAIR, HP, HRAS,
HS3ST2, HSPA8, HTR2A, ICAM4, ICOS, ID4, IDH1, IDH2, IFNG, IFNGR1, IFNGR2, IGFBP1, IGH, IKZF1, IL10, IL15, IL17RA, IL18, IL1A, IL1B, IL1R1, IL1RN, IL2, IL23R, IL36RN,
IL4, IL6, IL6ST, IL7R, IMPDH2, INS, IRS1, ITGA2B, ITGAM, ITGB2, JAK2, KCNE1, KCNH2, KCNJ5, KCNN4, KCNQ1, KDR, KIFAP3, KIT, KLK3, KLRK1, KRAS, LCAT, LCN2, LCT,
LEP, LGALS1, LGALS2, LIPC, LOXL2, LPA, LPL, LTA, LTBP1, LZTS1, MAOA, MAPT, MBL2, MC1R, MDC1, MDM2, MECP2, MEFV, MET, MGMT, MICA, MIF, MIR375, MITF, MLH1,
MMP12, MMP13, MMP2, MMP3, MMP9, MNX1, MPL, MPO, MSH2, MSH6, MT-ATP6, MT-ATP8, MT-TL1, MTHFR, MTR, MTRR, MTTP, MUC1, MUC4, MVK, MYC, MYCN, MYH9, MYOC, NADSYN1,
NAT1, NAT2, NCF1, NF1, NF2, NFKB1, NGF, NME1, NOD2, NOS1AP, NOS3, NOTCH1, NPHP1, NPHS2, NPPB, NPY1R, NQO1, NR4A2, NUP214, OCA2, OGG1, OPRM1, P2RY8, PACRG, PARK7,
PCSK9, PDE4D, PDGFRA, PDX1, PEX6, PGF, PHF8, PIGA, PIK3CA, PINK1, PLA2G7, PLAU, PLAUR, PLCE1, PNPLA3, PON1, PPARA, PPARD, PPARG, PRKN, PRNP, PROC, PROCR, PROX1, PTEN,
PTGS2, PTX3, PYCARD, RAD51, RASSF1, RASSF3, RELA, RELB, RET, RHCE, RHOA, ROBO3, RPA1, RUNX1, RYR1, SBDS, SCN1A, SCN3A, SCN5A, SCNN1A, SDC1, SELENOP, SEMA3A, SERPINA1, SERPINE1,
SERPINF1, SET, SGCG, SHBG, SIPA1, SIRPG, SLC11A1, SLC26A4, SLC2A3, SLC6A4, SLX4IP, SMAD7, SMPD1, SNCA, SOD1, SOD2, SPP1, STAT3, SUMO1, TAP1, TCF7L2, TERT, TFAM, TGFB1, TGFBR1,
TH, TIMP1, TIMP3, TLR2, TLR4, TLR8, TLX3, TNF, TNFAIP3, TNFRSF14, TNFRSF1B, TNFRSF25, TNFSF11, TNFSF18, TNNI3, TOR1A, TP53, TP53BP1, TP73, TPMT, TRIM27, TSC1, TSC2, TXNDC8, TYMS,
U2AF1, UGT1A, UGT1A1, UGT1A9, UTS2, VCP, VDR, VEGFA, VEGFD, VHL, VIPR1, VIPR2, VKORC1, WFS1, WRN, WT1, XPA, XPC, XRCC1, XRCC2, XRCC3

Set: incidence
